# Catalepsy

Organism: Homo sapiens
Source: Rat Genome Database disease ontology annotations
Evidence codes: EXP inferred from experiment; ISO sequence orthology

A condition characterized by inactivity, decreased responsiveness to stimuli, and a tendency to maintain an immobile posture. The limbs tend to remain in whatever position they are placed (waxy flexibility). Catalepsy may be associated with PSYCHOTIC DISORDERS (e.g., SCHIZOPHRENIA, CATATONIC), nervous system drug toxicity, and other conditions.

Genes annotated directly (19):
- ADORA1 (adenosine A1 receptor): EXP from CTD PMID:9407998
- AGT (angiotensinogen): EXP from CTD PMID:1034924
- CALCA (calcitonin related polypeptide alpha): EXP from CTD PMID:6293644
- CCK (cholecystokinin): EXP from CTD PMID:2862602
- CNR1 (cannabinoid receptor 1): EXP from CTD PMID:10318961
- CNR2 (cannabinoid receptor 2): EXP from CTD PMID:31877572
- COMT (catechol-O-methyltransferase): ISO PMID:12711835
- DRD1 (dopamine receptor D1): EXP from CTD PMID:1365866
- DRD2 (dopamine receptor D2): EXP from CTD PMID:1365866
- FYN (FYN proto-oncogene, Src family tyrosine kinase): EXP from CTD PMID:16407246
- GCG (glucagon): EXP from CTD PMID:9798264
- HTR1A (5-hydroxytryptamine receptor 1A): ISO PMID:20508280
- NTS (neurotensin): EXP from CTD PMID:20882060
- PENK (proenkephalin): treatment, ISO PMID:17224239
- POMC (proopiomelanocortin): EXP from CTD PMID:2999739
- PPP1R1B (protein phosphatase 1 regulatory inhibitor subunit 1B): EXP from CTD PMID:20682746
- PRL (prolactin): EXP from CTD PMID:7197982
- TH (tyrosine hydroxylase): EXP from CTD PMID:10984662
- TRH (thyrotropin releasing hormone): EXP from CTD PMID:2547386

Identifier: DOID:9003805
Synonyms: Anochlesia; Cerea Flexibilitas; Waxy Flexibility
Parent terms: is a Dyskinesias
